# visceral mass

Organism: Homo sapiens
Source: Harmonizome dataset TISSUES Text-mining Tissue Protein Expression Evidence Scores
Set type: tissue
Association: protein-tissue associations from automated text-mining of biomedical literature
Measurement: association by text-mining

The visceral mass consists of the gonad, digestive gland, heart, and excretory organs. (BRENDA Tissue and Enzyme Source Ontology, BTO_0001806)

Genes (309):
OVGP1 CCK KRT20 MUC2 SST NF1 KRT7 KRAS CDX2 MUC1 NRAS SYP NAV2 TP53 ALPP ALPG ALPL GAST CHGA HRAS MUC6 FAM3C DNAH8 INTS8 ENO2
PGRMC2 STK25 KLHL27 GRP GGT1 IP6K1 PTGES3 CDKN2A MUC5B GPD1L ACP3 GPS1 ABI1 IP6K2 SMAD4 G6PC1 SHKBP1 PRSS1 APOLD1 SERPINA4 HMX3 CRISP3 CPA6 NPS CHRM5
ZNF197 MKI67 MUC7 TECTB MLH1 CST2 GCG VIP SLC15A1 APBB1IP CLGN MGAM QRFP GPS2 CELA1 PPY CTRL SERPINB6 SLK SAV1 PCNA KRT17 CST1 CPB1 CELA3B
NTS HEXD ESR1 CDX1 KLB RAD23B LAP3 ASL SPAG9 BEX2 LRRC4C GGT2P CLIC4 PGRMC1 CA3 SELENOM INTU RNASEL CRIP1 CDX4 ZFR STAB2 IGF1 CLPS INS
NCK1 MSLN CA2 SLC29A1 ELOVL5 IGFBP6 SIX1 PTGES CCKAR BCHE FOXG1 TMPRSS15 ATOX1 APEX1 SPINK1 CLDN18 CHRM4 PYY RERE CTRC IGHV4-34 PGF ERBB2 ZNF135 TACR3
AKR1C3 PLA2G1B GOT1 SLC25A4 PGR BBS1 FOXI1 CCND1 COPS2 RAPH1 ELAVL4 ACHE CD79A CSN1S1 MSH6 PRSS3 ENPEP CTAG2 FGB B3GAT1 CLDN7 CS OR10R2 GM2A CCNH
CALCA TSPO CTNNB1 ELOVL2 OXTR ATAD3A CALCB WNT9B ELAVL3 COL4A2 GOT2 IRX2-DT NAV1 ESRRB FST ACR GUSB MUC4 EPHX1 NT5E ELAVL2 TFF3 SCGB2A2 CHFR MGAT4C
TAC1 FDXR CHRM1 TACR2 OTX2 CLDN4 PTGES2 PNLIP MRC1 SDCBP PTPRF APC SERPINB8 MSH2 MPIG6B FRY PIDD1 GREM1 DECR1 PDPN PCLAF NOS1 GH1 FABP5 FGD1
ADGRV1 CYS1 FLAD1 S100A4 GRB10 NANP BTNL2 METTL13 MLN HDC SLC25A19 GRB7 CLIP1 ENTPD5 AQP4 FGF19 BMP5 DPP7 MIR31 MED28 CXCL9 PTGS2 OTX1 EYA1 PRRC2A
RB1 ADAM2 NPC1 AMY1C AMY1B IGFBP5 AMY1A FGF10 FOXJ1 SIL1 WNT2B PIK3CA HHAT MAP3K20 XRCC3 GBX2 CD5 CEACAM5 ELAVL1 HAS3 MRI1 TGM2 WWOX DUT AFP
PROX1 KL GNS CLDN5 SLC25A20 CYP7A1 PCYT1A CSAD GH2 ACOT7 PLD1 CCKBR THOP1 GIP GGH CLDN1 LCT APOA4 NPC2 PLEK NME3 NME4 UBA52 ADCYAP1 ADM
NR0B2 PGC TBK1 UBB HCRT PLD2 TRPV5 KLK1 PROS1 GRB2 FADS2 SLC1A5 POLI ABCB11 PTCH1 CDIPT CHKA ALPI MMP11 EPHX2 PPARD SLC2A1 DBH ZHX2 CALB1
SREBF2 LATS1 AANAT TSKU HSD17B1P1 LY96 PLA2G2A G6PD NME2
